SOX30 (Homo sapiens): relations recorded in curated interaction databases

SOX30 interacts with AHCYL1 (IntAct/BioGRID) [PMID 25416956]; AURKA (BioGRID) [PMID 28218735]; BAMBI (IntAct/BioGRID/HPRD) [PMID 16189514]; BRCA1 (BioGRID) [PMID 22990118]; CFAP206 (IntAct/BioGRID) [PMID 21516116, 25416956]; CUL5 (IntAct/BioGRID) [PMID 21988832]; DCAF4 (IntAct/BioGRID) [PMID 21988832]; DDX56 (IntAct/BioGRID) [PMID 21988832]; FBXO38 (IntAct/BioGRID) [PMID 21988832]; FHL2 (IntAct/BioGRID) [PMID 32296183]; FLI1 (IntAct/BioGRID) [PMID 25416956]; GNAI3 (IntAct/BioGRID) [PMID 21988832]; GP2 (IntAct/BioGRID) [PMID 21988832]; KIFC3 (IntAct/BioGRID) [PMID 21988832]; NME1 (IntAct/BioGRID) [PMID 21988832]; NUDT3 (IntAct/BioGRID/HPRD) [PMID 16189514]; PAXIP1 (BioGRID) [PMID 22990118]; TRAF2 (IntAct/BioGRID/HPRD) [PMID 16189514].